# glycerol channel activity

Organism: Sus scrofa
Source: Gene Ontology annotations
Aspect: molecular function
Evidence codes: IBA biological aspect of ancestor; IEA electronic annotation; ISS sequence or structural similarity

Enables the energy-independent facilitated diffusion of glycerol through a transmembrane aqueous pore or channel.

Genes annotated directly (2):
- AQP3 (aquaporin 3): enables, ISS; IBA
- AQP11 (aquaporin 11): enables, IEA

Identifier: GO:0015254
Parent terms: is a glycerol transmembrane transporter activity; is a channel activity
